Set: SNU-81
Species: Homo sapiens
Database: Enrichr library DepMap CRISPR GeneDependency CellLines 2023
Set type: genes whose CRISPR knockout reduces the fitness of a cancer cell line
Resource: https://depmap.org/

Genes (352):
DTWD1, UGT2B11, RPS10, CKS2, RMI2, LLPH, CERS2, THOC6, CEP95, RBM10, RPL36A, RALGAPB, PICALM, SCNM1, NSMCE2, CISD2, ZNF429, BECN1, HUS1, ERBB2, ATXN10, ISCA1, FANCM, ATP5MC2, SLC4A7,
NACA2, SEC24B, LEO1, TNP1, LYRM2, ATP23, HAP1, HSF1, COMMD8, ZNHIT1, REV3L, CDC42SE1, NSMCE4A, HNRNPA1, NSUN4, VMA21, HIGD1A, PHF12, MALL, FAIM, TCEAL9, C17orf75, RPL35A, RPS6KB1, CACNB3,
HNRNPA1L2, IL31RA, MANF, MICOS10, ZNF559, SMIM7, SLC20A1, TMEM167A, EZH2, NSMCE1, KRTAP4-9, CST4, C9orf78, MED19, UQCR11, PPP6R3, MAPRE1, POTED, LCE2C, INTS4, MAP4K3, PTK2, USP1, SLC3A2, MCCD1,
CD58, TADA1, C1D, FIGNL1, YAP1, MAP3K11, BRD2, TLCD3B, CRAMP1, STK3, CLEC4D, HOXC10, CCNF, FIRRM, LCE1F, P4HA2, NR2C2AP, ERCC6L, WDR36, STH, NXT1, ALG10B, CIT, TRMT6, ZNF91,
HNRNPA2B1, ASNS, ADH5, STAMBP, CXCL1, CEP97, MIX23, RELA, NFYA, ZNF528, MTCH2, TCERG1, CHIC1, MED24, ARHGAP11A, PIK3R4, KYNU, PNKP, ZNF43, SLC26A5, LSM12, PIK3CB, ZNF93, B3GLCT, ACBD7,
RPSA, PAPOLA, NAA35, STIP1, GMNN, SPRR1B, RBM33, TIPRL, NSRP1, PNISR, ZNF181, H1-5, ASCC3, SLF2, ZNF519, DHX35, LENG1, SOX9, MSL1, DMRTA2, BIRC2, DET1, SMG1, GJA1, SNRPD3,
SLC25A5, YTHDF2, RICTOR, GAB4, CLPP, UVRAG, KRTAP5-3, SFT2D2, NFRKB, COXFA4, CHIA, RNF25, ACACA, DPCD, CDK6, CELF1, TIMM17A, AFTPH, UMPS, KRAS, SPARCL1, POM121, CDC25A, NDUFB1, MYBL2,
KEAP1, PEX1, MEAF6, DSTN, ZNF479, EVI2A, EGFR, BTAF1, DPY19L4, SLMAP, DMXL1, RFK, TBK1, CCDC66, AKR1B15, SCG5, MAP3K7, ATP2B1, GCSH, ITGA1, MRPL15, YWHAZ, RNF181, HSPA14, PDCL,
RRN3, TTC14, BAMBI, GNAQ, STARD9, CHCHD5, SLC25A38, RCC1L, CDX2, LGALS9, GPATCH8, NUMB, TWF1, CCP110, PTRH2, MEN1, AP1B1, SLF1, MED7, TYRO3, TNFRSF8, ORC3, TBC1D10C, ALG10, ZNF273,
POLR2M, BBS5, TSC2, SDHAF2, A1CF, TLK1, AAR2, CREBBP, RPL21, NAMPT, GRHL2, TDP2, NUP58, GATAD2A, SRRM2, RRAGC, RPS2, STN1, ATXN7L3, ACD, ASB3, FCGR1A, CNN2, NCDN, CTNNB1,
KRTAP21-1, METTL15, KRT8, ZC3H13, CSTL1, CEBPD, KLRC2, GSTO2, MAPKAP1, KCTD10, SUMO2, FAM50A, MRPL48, DCAF15, TAF5L, CWC25, REG1A, VN1R1, DPY19L2, CD2BP2, IDH3A, G3BP2, TPRKB, ANAPC13, KLHL10,
SUZ12, UNC119, RPL7L1, APOBEC3C, ELOF1, CAND1, RPL15, WBP4, EEF1A1, USP12, SLC7A5, TUBE1, CHM, RNASEH2A, DROSHA, PCDHA8, BMPR1A, KLF5, MED23, WDR70, GZMH, MTF1, CORO6, SNRNP48, NIPBL,
MUS81, FAM168A, XAGE3, DDX1, KRTAP10-9, GZMA, EGR2, PARN, GCN1, TAF1D, ZNF844, MRPS9, NCOA4, KRTAP17-1, SMAD7, DDA1, IMPDH2, BNIP2, PPP6C, ZNF486, HAPLN2, MYL6, HNF1A, GPATCH1, WAC,
OTUB1, PC, BRCA1, CCDC74B, COG2, MDM2, IFITM2, BAP1, RPL6, ZBTB7A, CDADC1, VTI1B, HMG20A, RNF146, ADSS2, RPL13A, NME5, CT83, CYP3A43, PFN2, RPL23A, CTC1, NPM1, PIH1D1, SCGB2A2,
APC, KIF14
